Aspergillus fumisynnematus: curated Gene Ontology annotations
Source: UniProt-GOA
Evidence codes: ISS sequence or structural similarity

nucleus (cellular component, GO:0005634)
- laeA (Secondary metabolism regulator laeA): located in, ISS
